# presynaptic modulation of chemical synaptic transmission

Organism: Xenopus tropicalis
Source: Gene Ontology annotations
Aspect: biological process
Evidence codes: IBA biological aspect of ancestor

Any process, acting in the presynapse that results in modulation of chemical synaptic transmission.

Genes annotated directly: involved in, IBA (6):
chrna1, chrna4, chrna5, chrna6, chrnb3, LOC101732933

Further genes annotated to more specific terms (3):
frx1l, fxr1, fmr1

Identifier: GO:0099171
Parent terms: is a modulation of chemical synaptic transmission
Child terms with annotated genes: regulation of translation at presynapse, modulating synaptic transmission (3)
